Organism: Caenorhabditis elegans
Source: Alliance of Genome Resources curated wild-type expression

Genes expressed here (1):
- tph-1 (Biopterin-dependent aromatic amino acid hydroxylase family profile domain-containing protein): (Nematoda Life Stage, in situ reporter) PMID:33378642

Structure: CP4
Male specific motor neuron in ventral cord
Identifier: WBbt:0004895
Parent terms: is a CP neuron; is a serotonergic neuron
